Organism: Homo sapiens
Source: Enrichr library CORUM
Set type: subunits of a protein complex or assembly
Resource: http://mips.helmholtz-muenchen.de/genre/proj/corum/

Genes (9):
YWHAE RAF1 SFN YWHAH YWHAB YWHAZ BRAF YWHAG YWHAQ

Gene set: BRAF-RAF1-14-3-3 complex (human)
